Phenotype: increased DNA polymerase processivity factor activity
Species: Schizosaccharomyces pombe
Database: PomBase single-locus phenotype annotations
Description: A molecular function phenotype in which the rate or occurrence of DNA polymerase processivity factor activity is increased.
Identifier: FYPO:0005205
Parent terms: is a abnormal DNA polymerase processivity factor activity

Genes whose perturbation gives this phenotype (1):
- pcn1 (DNA polymerase delta processivity factor): pcn1-3 (amino_acid_mutation, Not assayed or wild type, Enzyme assay data) PMID:9563836
